Gene list: b3induced
Species: Homo sapiens
Database: Harmonizome dataset GeneRIF Biological Term Annotations
Set type: biological term
Association: gene-biological term associations from literature-supported statements describing functions of genes
Measurement: association by literature curation

Genes (8):
DNAJC3 AKT2 MAPK14 AKT1 MAPK1 MAPK3 EIF4EBP1 RPS6KB1
